# thyroid hormone catabolic process

Organism: Rattus norvegicus
Source: Gene Ontology annotations
Aspect: biological process
Evidence codes: IDA direct assay; IEA electronic annotation; ISO sequence orthology; ISS sequence or structural similarity

The chemical reactions and pathways resulting in the breakdown of any of the compounds secreted by the thyroid gland, largely thyroxine and triiodothyronine.

Genes annotated directly (3):
- Dio3 (iodothyronine deiodinase 3): acts upstream of or within, ISO | involved in, IEA; ISO
- Dio1 (iodothyronine deiodinase 1): involved in, IDA PMID:8187873; ISS; IEA; ISO
- Dio2 (iodothyronine deiodinase 2): acts upstream of or within, ISO | involved in, IEA; ISO

Identifier: GO:0042404
Synonyms: thyroid hormone breakdown; thyroid hormone catabolism; thyroid hormone degradation
Parent terms: is a phenol-containing compound catabolic process; is a modified amino acid catabolic process; is a thyroid hormone metabolic process; is a hormone catabolic process
